Organism: Schizosaccharomyces pombe
Source: Gene Ontology annotations
Aspect: molecular function
Evidence codes: IBA biological aspect of ancestor; IDA direct assay; IEA electronic annotation; ISM sequence model; ISS sequence or structural similarity

Genes annotated directly (10):
- alr1 (alanine racemase Alr1): enables, IBA
- alr2 (alanine racemase Alr2): enables, IBA
- eca39 (branched chain amino acid aminotransferase Eca39): enables, ISS
- ser1 (phosphoserine aminotransferase): enables, IBA
- SPOM_SPAC1039.07C (alanine-glyoxylate transaminase): enables, IEA; ISM
- SPOM_SPAC27F1.05C (aminotransferase): enables, IEA; ISM
- SPOM_SPAC9E9.06C (threonine synthase): enables, IEA; ISS
- SPOM_SPBC1773.03C (aminotransferase): enables, IEA; ISM
- sry1 (serine racemase Sry1): enables, IDA PMID:19640845; IBA
- uga1 (4-aminobutyrate transaminase): enables, IDA PMID:17355287; IEA; IBA

Genes annotated directly: enables, IEA (18):
alt1, arg1, caa1, car2, hem1, his3, lcb1, lcb2, maa1, met17, met3, nfs1, SPOM_SPAC56E4.03, SPOM_SPAC6B12.04C, SPOM_SPAC922.03, SPOM_SPBC1773.13, SPOM_SPCC569.07, tda1

Genes annotated directly: enables, IEA; IBA (6):
- shm2 (serine hydroxymethyltransferase Shm2)
- cbl1 (cystathionine beta-lyase)
- SPOM_SPAC23A1.14C (cystathionine gamma-synthase-like protein)
- shm1 (serine hydroxymethyltransferase)
- SPOM_SPAC644.09
- SPOM_SPCC417.11C (glutamate-1-semialdehyde 2,1-aminomutase aminotransferase)

GO term: pyridoxal phosphate binding
Binding to pyridoxal 5' phosphate, 3-hydroxy-5-(hydroxymethyl)-2-methyl4-pyridine carboxaldehyde 5' phosphate, the biologically active form of vitamin B6.
Identifier: GO:0030170
Parent terms: is a anion binding; is a vitamin B6 binding
